# polyprenyldihydroxybenzoate methyltransferase activity

Organism: Dictyostelium discoideum
Source: Gene Ontology annotations
Aspect: molecular function
Evidence codes: IBA biological aspect of ancestor; IEA electronic annotation; ISS sequence or structural similarity

Catalysis of the reaction: a 3,4-dihydroxy-5-all-trans-polyprenylbenzoate + S-adenosyl-L-methionine = a 3-methoxy,4-hydroxy-5-all-trans-polyprenylbenzoate + S-adenosyl-L-homocysteine + H+.

Genes annotated directly (1):
- coq3 (3,4-dihydroxy-5-hexaprenylbenzoate methyltransferase): enables, IEA; ISS; IBA

Identifier: GO:0010420
Synonyms: 3,4-dihydroxy-5-polyprenylbenzoic acid O-methyltransferase activity
Parent terms: is a S-adenosylmethionine-dependent methyltransferase activity
